PRSS27 (Homo sapiens): relations recorded in curated interaction databases

PRSS27 interacts with AGPAT1 (BioGRID) [PMID 33961781].